Organism: Bos taurus
Source: Gene Ontology annotations
Aspect: biological process
Evidence codes: IEA electronic annotation

Genes annotated directly (2):
- IRX1 (iroquois homeobox 1): involved in, IEA
- IRX2 (iroquois homeobox 2): involved in, IEA

GO term: proximal/distal pattern formation involved in metanephric nephron development
The regionalization process in which specific areas of cell differentiation are determined along a proximal/distal axis of a nephron in the metanephros. The proximal/distal axis is defined by a line that runs from the center of the kidney (proximal end) outward (distal end).
Identifier: GO:0072272
Synonyms: proximal-distal pattern formation involved in metanephric nephron development; proximal/distal metanephric nephron patterning
Parent terms: is a proximal/distal pattern formation involved in nephron development; is a pattern specification involved in metanephros development; part of metanephric nephron development
